TG(20:2n6/16:1(9Z)/20:2n6)
Homo sapiens, Harmonizome dataset HMDB Metabolites of Enzymes

Link: http://www.hmdb.ca/metabolites/HMDB53368
Set type: metabolite
Association: protein-metabolite associations by manual literature curation
Measurement: association by literature curation

Genes (34):
- LIPE (lipase E, hormone sensitive type)
- MOGAT2 (monoacylglycerol O-acyltransferase 2)
- MTTP (microsomal triglyceride transfer protein)
- APOA5 (apolipoprotein A5)
- MGLL (monoglyceride lipase)
- APOB (apolipoprotein B)
- LIPF (lipase F, gastric type)
- CPT1B (carnitine palmitoyltransferase 1B)
- LIPG (lipase G, endothelial type)
- CPT2 (carnitine palmitoyltransferase 2)
- PNLIPRP1 (pancreatic lipase related protein 1)
- PNPLA3 (patatin like domain 3, 1-acylglycerol-3-phosphate O-acyltransferase)
- DGAT1 (diacylglycerol O-acyltransferase 1)
- CD36 (CD36 molecule (CD36 blood group))
- APOA1 (apolipoprotein A1)
- CPT1A (carnitine palmitoyltransferase 1A)
- LIPC (lipase C, hepatic type)
- MOGAT3 (monoacylglycerol O-acyltransferase 3)
- APOC3 (apolipoprotein C3)
- LIPA (lipase A, lysosomal acid type)
- P4HB (prolyl 4-hydroxylase subunit beta)
- MOGAT1 (monoacylglycerol O-acyltransferase 1)
- LPL (lipoprotein lipase)
- CETP (cholesteryl ester transfer protein)
- PNLIPRP2 (pancreatic lipase related protein 2 (gene/pseudogene))
- SLC27A1 (solute carrier family 27 member 1)
- PNLIP (pancreatic lipase)
- CEL (carboxyl ester lipase)
- APOE (apolipoprotein E)
- DGAT2 (diacylglycerol O-acyltransferase 2)
- PNPLA4 (patatin like domain 4, phospholipase and triacylglycerol lipase)
- PLB1 (phospholipase B1)
- CES1 (carboxylesterase 1)
- APOA4 (apolipoprotein A4)
